PMC7290974 F1
Homo sapiens, Enrichr library PFOCR Pathways 2023

Study: PMC7290974
Set type: genes read from a pathway figure of a published paper
Resource: https://pfocr.wikipathways.org/

Genes (13):
AK1 IFNAR1 IFNAR2 IRF3 IRF7 MAK MYD88 NOD1 NOD2 RIPK2 TLR2 TLR3 TRAF6
